NEU3 (Homo sapiens): relations recorded in curated interaction databases

NEU3 interacts with ALOX5 (IntAct/BioGRID) [PMID 28514442, 33961781]; CAV1 (BioGRID/HPRD) [PMID 12011038]; CDK20 (BioGRID) [PMID 33961781]; DDX39A (BioGRID) [PMID 32393512]; EFNA2 (BioGRID) [PMID 33961781]; F12 (BioGRID) [PMID 33961781]; GRB2 (BioGRID/HPRD) [PMID 12730204]; IL12RB1 (BioGRID) [PMID 33961781]; KLHL14 (BioGRID) [PMID 33961781]; KLK11 (BioGRID) [PMID 26186194]; KLK5 (BioGRID) [PMID 26186194, 33961781]; LY86 (BioGRID) [PMID 33961781]; NTRK3 (BioGRID) [PMID 33961781]; PLA2G10 (IntAct/BioGRID) [PMID 28514442, 33961781]; TUBB (BioGRID) [PMID 33961781]; VIRMA (BioGRID) [PMID 29507755]; YTHDC1 (BioGRID) [PMID 34048709].